abnormal posterior semicircular canal morphology
Mus musculus (genes given as human orthologs), Harmonizome dataset MPO Gene-Phenotype Associations

any structural anomaly of the posterior segment of the long bony tube of the labyrinth that is involved in the sense of balance (Mammalian Phenotype Ontology, MP_0002858)

Link: http://www.informatics.jax.org/searches/Phat.cgi?id=MP:0002858
Set type: phenotype
Association: gene-phenotype associations from phenotyping studies of knockout mice
Measurement: association by various assays depending on phenotype

Genes (16):
HMX3, EYA1, ZEB1, EFNB2, IGF1R, FGF3, JAG1, CHD7, DLX5, HOXA1, GBX2, SHH, NTN1, LRIG3, FOXI1, FGF10
